gastric cell line
Homo sapiens, Harmonizome dataset TISSUES Text-mining Tissue Protein Expression Evidence Scores

Set type: tissue
Association: protein-tissue associations from automated text-mining of biomedical literature
Measurement: association by text-mining

Genes (1014):
GKN2, CASP3, BAX, TP53, GKN1, AKT1, CDH1, TFF1, RUNX3, ANXA5, PTGS2, TFF2, PPP1R10, GAST, CXCL8, CCND1, POLR1H, RGMA, BIRC5, MMP9, CASP9, NAIF1, MMP2, EGFR, GPR146,
MET, FGFR2, CDKN1A, GPR107, CASP8, ERBB2, RUFY3, CDKN2A, SCGB2A1, CCNB1, NBPF10, CDX2, BCL2, STAT3, CD44, TYMS, SCRN1, CDK2, GIPC2, MMP7, PARP1, JUN, HNF4A, PTEN, POPDC3,
TNFSF10, CIAPIN1, BCL2L1, FSD1, PHB2, ZNF559, DNMT1, PLAU, WNT8A, SAPCD2, DAPK2, PHF10, NBPF15, CDC25C, CFLAR, KLF8, LDOC1, PLAAT1, TFF3, A4GNT, CCKBR, RASAL1, FASLG, PCNA, FRAT2,
MLH1, PTBP3, NFKBIA, HBEGF, CLDN18, CENPQ, MUC2, RPL23, VEGFA, AACS, GPR160, DNTT, CDK4, FZD1, FZD10, RASSF10, DEUP1, SOX2, HIF1A, MDK, WNT6, IL1B, WNT10A, CHFR, TMEM207,
TNFRSF10A, XIAP, MIR181C, ABCB1, VEGFC, MUC6, RPL6, CCSER1, TGFB1, TOB1, HRAS, ZEB2, SMAD4, DNMT3B, CCDC134, FZD3, NDRG1, UMPS, MTOR, ERCC1, LRRC3B, MAPK3, SCARF2, OR2D2, ZEB1,
H3-7, MUC1, PRKG2, H3-3B, H3-3A, WNT7B, SP1, ZNF177, UAP1, NBPF8, FER1L4, TKTL1, RAC1, BCL2L12, CDH17, ALPK2, MUC5B, ATP2C1, CDC42, RPS13, PRDM5, LIMS2, TSPO, RHOB, RASSF1,
BOP1, DGCR6L, CDK6, RPS27, CACYBP, TNF, RAC3, DAPK1, LOC102724852, MIR185, CSTF3, ZBTB8A, ATM, WNT2B, HRH2, PTPN11, APEH, EZH2, AGA, WNT5B, MIR107, SRC, PBLD, REEP2, ERBB3,
AGL, LZIC, RECK, PRR13, ANXA10, CLVS1, HHIPL2, PTGR2, EPHX3, SRI, TGFBR2, CTSE, ST6GALNAC1, BECN1, FNDC1, MMP1, CIP2A, GLI1, DPYD, BIRC7, KLF4, VANGL1, SKP2, MIR130B, PPARG,
ZFP82, SMAD2, RHPN1, RSRC2, UPF1, REPS1, PDCD2, CDC25B, S100A4, CDKL1, BUB1, ARHGEF6, TMEM97, OPRD1, PCSK9, PDCD2L, EIF2AK3, RFPL1, MIR21, HPGD, BCL2L10, CBX7, CMTM8, FOS, CDH2,
CHEK1, WNT8B, MDM2, FN1, RNF180, SLU7, TIMP2, FOXM1, JAK2, WNT10B, RABL2A, RABL2B, CIB1, HDAC9, WNT11, NKD2, MMP14, PKN1, FRZB, AXIN1, CAPZA3, CCNE1, CEACAM5, GGT2P, TIMP3,
CHD5, MYC, HPSE, TIMP1, ST7L, WWOX, PCDH7, GALNT1, TJP1, MIRLET7B, CDK1, SHH, TERT, BBC3, CTNNB1, S100P, GATA6, TCF4, RASSF7, ZNF267, TCEAL7, USP10, FRAT1, CELA2A, ZNF664,
LIMS1, FBXW7, ORC5, DRAM1, WNT3A, MACC1, HMGB3, MARK1, PAK1, OIP5, PROM1, CALN1, NT5C3A, MLF1, VSIG1, CDKN1B, KRAS, NRAS, IQGAP1, KAT2B, AREG, HMCES, RPS6KB1, COMMD5, KLK13,
ALKBH2, FZD7, MCM7, FSCN1, TIAM1, HSP90AA1, GIPC1, MIR191, OCLN, CDX1, TXNDC5, ICAM1, SIAH1, EPHA2, SMAD7, HLTF, PRNP, RBL2, PMS1, RILP, TSPYL5, DIABLO, SMAD3, ITGB4, MACROD2,
EIF4EBP1, FERMT2, ZNRF3, UQCRFS1, ITGB5, DCBLD2, PINX1, PSMB1, ABCG2, AIFM1, MAP3K6, CAGE1, PTPN4, MCM2, AURKA, GDF15, SKA1, POT1, DDIT3, PPP1R1B, FGF7, GSTP1, CMTM3, RHOXF2, ITGB1,
MDGA2, BCAS4, VOPP1, ETV7, HDAC1, MEX3D, SRPX, SERPINB5, FADD, ATP1B1, POPDC2, WNT3, C20orf144, CCNL2, GIPC3, MAGEE1, CXCR1, TSPYL4, BCL7A, PIK3CA, SEMA5A, LAMTOR3, PAK5, MUC4, ADAM9,
FUT5, HTATIP2, MYCT1, TLR4, WASF2, IFI27, ROCK1P1, ZNF222, RGS19, STC2, CAPN9, RAB26, AKR1C2, IL32, RAB25, TNFAIP1, PEBP1, PLK4, ENAH, NAA10, REPS2, ID1, ERAS, GPR34, SEMA3B,
HSPA8, MTSS1, EIF6, ATP4B, RPL15, VLDLR, NET1, CDK7, MIF, NOD1, RNH1, MIR15B, PSPH, PTPRG, CTSZ, HMGA2, RELA, CDK8, LGALS7, BMI1, A4GALT, HSPA4, TNFRSF10B, IGF1R, PHF19,
PAK4, ETS1, HMOX1, PSRC1, KLF12, ZNF2, NELFB, DKK3, ANGPTL6, RHBDF1, BMP1, PHB1, PTGES3, MIR133B, TOX, EGR1, HGF, NOTCH1, PTPN1, LGALS1, ROCK1, SST, SMARCAD1, NANOG, GGT1,
CCN1, MIRLET7A3, CCNG2, CCND3, MAPK8, GADD45A, IFT172, BIRC3, MIR192, CCL20, APAF1, MMP11, XRN1, FRS2, CTU2, CASP7, MIR214, CCT3, AURKB, CCK, CD24, ADAM17, BCL2L11, DAP, HOXD10,
PTCH1, MIR221, TERF1, TNKS, CHD8, CASP8AP2, ABCC3, ARHGDIB, RHOJ, WNT9B, WTAP, SLC35C1, PDCD4, LIPF, BRINP3, SCGB2A2, IL6, DAP3, GRP, EZR, SAMD4A, NUCLEOLIN, VEZT, TRPM7, NAXE,
DDB2, ING5, XAF1, FHIT, POLR3B, CXCL12, EIF4A3, CAV1, SLPI, CLDN4, HLA-A, PUF60, SFRP5, EEF2K, ODC1, DIRAS3, LIMS3, FGF6, SOX18, MAPK4, SELENBP1, PIP5KL1, AK6, VAV3, BSG,
PLK1, GAPDH, CLDN9, HSPD1, CENPH, MIR145, MKRN1, OSR1, SERPINB2, FLT1, SOD2, SULF1, IGHV3-30, ERBIN, LRPPRC, CORO1C, TBX1, PDCD6IP, WEE1, GRB2, RB1, MIR363, BTF3, VASH2, CTTN,
SEMA6B, PTPRB, GSK3B, WNT2, SAE1, STARD3, JAG1, KDR, CDC42SE1, PTGDR, HDGF, SUV39H2, SLMAP, HFE, EIF5A2, MIR146A, RARA, MGAT5, MAPK14, CBL, ENO1, CITED2, GSDMA, ESM1, RARS1,
IER2, LMO7, H2AX, ANXA3, NKX1-1, ABO, TCIM, RAB34, KCNA6, ATP2A3, S100A6, DNM2, PTPRD, CDK10, CD74, MSLN, BBS2, CD34, ST6GALNAC2, FLNC, STX7, YAP1, CCNE2, FGF2, PFDN4,
SSR2, RAB35, FGFR1, ATP4A, ISM1, MRPL12, FBP2, STRAP, CAT, TOP3A, KRT18, BAK1, PDSS2, SUN1, NDRG2, STARD13, PKD1P6, ACTB, SNORA29, LATS2, TRAF3IP2, MAPT, PFKFB4, WFDC1, ILK,
KIAA1549, BANP, PIGC, RAC2, LAMTOR5, NF1, CA13, NACC1, TMPRSS3, SOS1, HSPA5, F2RL1, TMEM132D, DEFB4A, ABCC1, TGFBR1, LASP1, RAB23, ACIN1, PCCA, GMNN, ACTG1, MUTYH, CEACAM6, IQGAP2,
KDM4B, ZNF331, PXN, MAP4, RAB28, CARD17P, GPX3, CD40, LZTS1, CSGALNACT1, CXCR2, SSTR1, TXNDC17, TMC1, SUFU, PSD, MIR26B, PFKFB1, PFKFB2, GRHL2, MAP1LC3B, MIR25, MIR98, MTA1, GALNT3,
STX4, TIAL1, MMP17, VSNL1, CAPG, ARPC2, ALOX12, DUT, KDM5A, BAG1, FSCN3, COL4A3, FSCN2, TRPA1, EREG, HTRA1, STMN1, LGALS7B, NPR3, ST3GAL3, MIR223, FANCB, PFKFB3, CDC73, KCNJ10,
TRPM8, TMSB4X, MIR31, NBR1, KCNA1, TRA2B, KEAP1, ZNF10, IL15RA, CPT1C, MYCBP, LRBA, STAM, SSBP1, MMP3, TMX1, AGK, MIR17, PRKD2, SFN, PYM1, DMBT1, MAP2K7, SUV39H1, NDST1,
S100A7, ATF3, ERCC3, KLF6, SOSTDC1, PLK2, MAPK9, GLI2, SLC1A2, GABRE, PNPO, STAT1, ARF4, RIPK4, LRP2, RTKN, ARR3, FAF1, TRPV1, PMS2, SAG, ARPP21, MT-ATP8, TP73, ITGA5,
MT1X, CNTN1, NDUFA13, USP7, EPHB6, VCP, PTP4A1, MMP15, FUT6, JAK1, RAD17, PPIG, AGER, OPHN1, ACTR2, ST3GAL4, VASH1, CEBPZ, TPM4, IL12RB2, CTPS1, ATP5PF, DLC1, SRSF1, PIM3,
VIPR2, SLC2A1, DLL4, DUOX2, DUOX1, PEX19, CLDN6, ACR, ADAM8, NR2F1, CTNND1, FUT3, RCN1, RENBP, VRK1, AHRR, ATR, DEFB105B, NDUFC2, PTGER1, ACTR3, RBBP9, MIR212, HNRNPK, GH2,
IL17RC, HINT1, KCNE2, LEPR, RHOU, HHIP, FPR3, ANXA2, NAGA, FAT1, DACT1, CLDN1, LMO1, CLDN7, EBI3, ZFYVE1, GUSB, PIM2, CSF2, ATF2, FUT2, ADAM12, PCDH1, HSF1, TRIM28,
DIO1, IL27, NEIL1, TRIB3, MIR222, COL4A1, IL6ST, KDM1A, ADGRG1, SAT1, CAMK1, ADGRB1, HSD17B1, SMOX, F2R, PNPT1, FUT8, ROCK2, ADAMTS9, DSTN, LDB3, SMAD6, DDX5, NPPB, HNRNPC,
RAP1A, IFIT2, ARID1A, IL27RA, CD151, KCNB2, ZNF224, FLT4, THBS2, GADD45B, RGS1, PDCD5, CDC37, KCNC2, FZD8, CCNH, CD164, CREG1, EPGN, MAD2L2, SARS1, FZD5, NEDD9, GPBAR1, FZD9,
FBXO17, MTDH, ZKSCAN7, ELANE, ADO, CSTB, IL12RB1, RHOD, SERPINB6, SELE, FZD6, CGA, TFRC, IRAK4, SPP1, FZD2, PRDM2, SCGB1D1, ZNF629, ZNF763, ZNF501, SFRP1, TPBG, ZNF569, L1CAM,
SSTR3, TNC, WNT1, PRC1, JUNB, ADAM15, GLIS2, PDXK, IL33, ZNF44, WNT5A, VASP, ING4, ADGRE5, S100A11, CA3, TNFRSF6B, AMIGO2, PSEN2, PTGER4, ZNF436, BCL6B, ANXA1, BMP5, OTP,
VIPR1, AXL, AGTR1, MLC1, LXN, TXNL1, CRK, ARHGEF1, TREM1, FZD4, SELPLG, CD247, CDKN2B, PTPRZ1, EXTL3, PLCG1, NGDN, PTGFR, ALDH3A1, PEG10, HLA-DPB1, GRIN2A, HNRNPA2B1, NR1H4, OR10A4,
BAD, TRAF1, TJP2, SDC4, MAP3K5, RDX, CD2, VDAC1, STAT6, GABARAP, PITX1, PROCR, AQP3, ZMYND10, RAPGEF1, TLR2, CTSS, CD160, SLC4A4, HMX2, TICAM2, IRAK1, HSP90B1, MCL1, LEP,
PRDX4, YBX1, CLDN3, GIT1, IL22RA1, B4GALNT2, APOE, LEF1, ZNF135, GDF11, TNFSF14, AGAP2, SYK, AK2, CFL1, PLAUR, CYP24A1, PSAT1, PRKACB, LAMP1, BIRC2, PGAP3, STYK1, FLNA, MSN,
DTL, ACVR1B, EPCAM, KRT8, LY96, DECR1, GCDH, TYRO3, COL1A2, FPR2, CASP6, RXRA, RRM2, MAP2K1
